Organism: Caenorhabditis elegans
Source: Gene Ontology annotations
Aspect: molecular function
Evidence codes: IEA electronic annotation

Genes annotated directly: enables, IEA (11):
- B0334.18 (ncRNA)
- C31E10.t1 (tRNA-Gly)
- DY3.t2 (tRNA)
- F08F1.t3 (tRNA-Leu)
- F23F12.15 (ncRNA)
- F52H3.10 (ncRNA)
- F53B6.t1 (tRNA-Lys)
- M163.t1 (tRNA-Lys)
- R148.t1 (tRNA-Tyr)
- T05C7.t1 (tRNA-Met)
- W01H2.4 (ncRNA)

GO term: triplet codon-amino acid adaptor activity
The codon binding activity of a tRNA that positions an activated amino acid, mediating its insertion at the correct point in the sequence of a nascent polypeptide chain during protein synthesis.
Identifier: GO:0030533
Parent terms: is a mRNA binding; is a molecular adaptor activity
